Organism: Homo sapiens
Source: Enrichr library Enrichr Users Contributed Lists 2020
Set type: gene lists contributed by users
Resource: https://maayanlab.cloud/Enrichr

Genes (634):
A2M, AARD, ACAN, ACE, ACTA2, ACTC1, ACTG2, ADAM19, ADAM33, ADAM8, ADAMDEC1, ADAMTS14, ADAMTS18, ADAMTSL4, ADAMTSL5, ADGRG1, ADGRG2, ADH1A, ADH1B, ADH1C, ADM2, ADRA2A, ADRA2C, AGT, AHNAK2,
AK7, AKAP6, ALDH3A1, ALOX5AP, ALOXE3, AMPD3, ANGPT4, ANGPTL1, ANK1, ANKFN1, ANKRD33B, ANO1, AQP1, AREG, ARHGDIB, ARHGEF16, ASAP3, ASB2, ASB5, ASB9, ASNS, ATP10A, AZGP1, B3GALT2, B3GNT5,
B3GNT8, BATF, BCAS1, BCL2A1, BEX1, BEX2, BIRC3, BMP2, BMP4, BST1, C1QTNF1, C3, CACNA1H, CACNA2D3, CACNB4, CACNG7, CALB2, CALCRL, CAMK1G, CAMK4, CAND2, CARD10, CARNS1, CCDC184, CCDC190,
CCKAR, CCL18, CCL2, CCL20, CCL3, CCL3L1, CCL3L3, CCL5, CCL7, CCL8, CD248, CD274, CD40, CD83, CD93, CDCP1, CDH1, CDH15, CDH18, CDH3, CEACAM3, CEACAM4, CEMIP, CFAP46, CFD,
CFHR1, CFHR2, CFI, CHAC1, CHRDL1, CHST1, CIMIP2B, CKB, CLCNKA, CLCNKB, CLDN14, CLEC3B, CLEC5A, CLGN, CLIC3, CMKLR1, CNNM1, COL10A1, COL11A1, COL12A1, COL13A1, COL14A1, COL17A1, COL19A1, COL25A1,
COL4A1, COL4A3, COL8A2, COL9A3, COMP, COXFA4L2, CP, CPZ, CRABP2, CRIP1, CRLF1, CRYAB, CSDC2, CSF1R, CSF2, CSF3, CST6, CSTA, CTSS, CXCL1, CXCL12, CXCL2, CXCL3, CXCL5, CXCL6,
CYGB, CYTL1, DAPK1, DAW1, DAZ1, DAZ2, DAZ3, DAZ4, DAZL, DCBLD2, DEPTOR, DES, DGAT2, DKK2, DLX3, DMKN, DNER, DOK2, DRP2, DSCAM, DTNA, DUSP6, ECM2, EFEMP1, EFHD1,
EGR2, EHF, ELN, ENPP2, ENTPD3, EPB41L3, EPHA3, ERBB3, EREG, ERG, ESM1, ETV4, EXTL1, F3, FABP3, FAM107A, FAM20A, FAT3, FBLN1, FBLN2, FBLN5, FGD4, FGF14, FGF7, FGFR2,
FGL2, FHL1, FNDC1, FOLR1, FOXS1, FREM1, FRMD3, FRMD4B, FSCN2, FSD1, G0S2, GAD1, GALNT6, GAS7, GBP5, GCNT4, GDF6, GFPT2, GIMAP8, GMFG, GNA15, GP5, GPAT3, GPC4, GPR17,
GPR4, GPR84, GPRC5B, GREM2, GRPR, HAAO, HAPLN1, HAPLN3, HBEGF, HEPHL1, HERC6, HES7, HEY1, HEYL, HMGA2, HR, HRCT1, HS3ST1, HS3ST3A1, HSPB6, HSPB7, ICAM1, ICAM5, ID4, IER3,
IFITM10, IGF2, IGF2BP3, IGFBP2, IGFBP6, IL11, IL13RA2, IL16, IL1A, IL1B, IL1RN, IL21R, IL24, IL36B, IL36RN, IL4I1, IL6, INHBB, INSRR, IRAK2, IRAK3, IRF6, ITGA11, ITGA2, ITGA7,
ITGA8, ITGB3, ITGBL1, ITIH5, IVL, KAZALD1, KCNB1, KCND3, KCNE4, KCNH1, KCNK15, KCNMB4, KCNN3, KCTD12, KCTD4, KDR, KIF21B, KLF4, KLHL30, KRT14, KRT16, KRT17, KRT7, KRT9, KRTAP4-11,
KRTAP4-12, KRTAP4-3, KRTAP4-5, KRTAP4-6, KRTAP4-7, KSR2, KYNU, LAMC2, LAMP5, LBH, LCP1, LDB2, LDB3, LEP, LEPR, LGI4, LGR5, LHX9, LIMS2, LINGO1, LPXN, LRRC15, LRRC17, LRRIQ1, LRRN4CL,
LSAMP, LSP1, LTF, MAF, MAFB, MALL, MAN1C1, MASP1, MBP, MEOX2, MEST, MEX3A, MFAP4, MFAP5, MGAM, MGARP, MGP, MIR155HG, MISP, MKX, MLC1, MLPH, MME, MMP1, MMP10,
MMP12, MMP13, MMP28, MMP3, MMP8, MMP9, MMRN2, MN1, MPP4, MRGPRX2, MRGPRX3, MT1X, MT2A, MUC1, MUC5AC, MYB, MYH3, MYOCD, MYOM1, MYOZ1, MYRF, NAMPT, NDP, NDRG2, NEFL,
NEFM, NFE2L3, NFKBIE, NGEF, NKD1, NKX2-6, NLRP3, NNMT, NOTCH3, NOX4, NPAS1, NPPB, NPR3, NRGN, NTN1, NTNG1, NTRK1, NTRK2, NTRK3, NUPR1, NXPH3, NYNRIN, OASL, OLFML1, OLFML2A,
OLFML3, OLR1, OMD, OSR1, OSR2, OXTR, PADI2, PALM, PAPPA2, PAX8, PCDH18, PCDH19, PCK2, PCSK9, PDE11A, PDE1A, PDE5A, PDGFRL, PDK3, PDPN, PDZK1IP1, PF4, PF4V1, PHACTR1, PHGDH,
PHLDA1, PI16, PIEZO2, PILRB, PITPNM3, PKIA, PLAC8, PLAC9, PLAU, PLEK2, PLEKHA6, PLPP3, PLPPR4, PODN, PODNL1, POU2F2, PPBP, PPL, PPP1R14A, PPP4R4, PRELP, PRG4, PRLR, PRR15, PRRX2,
PRSS23, PRUNE2, PSAT1, PSD4, PTGDS, PTGER1, PTGER2, PTGIS, PTPN22, PTPRD, PTPRN, PTPRQ, RAMP1, RARRES2, RASSF10, RASSF9, RCAN2, RCSD1, RELN, REM1, RGMA, RGS11, RGS14, RIMS1, ROBO4,
ROR1, RP1, RPTN, RRAD, RTKN2, RTN4RL1, RTN4RL2, S100A4, SAA1, SAA2, SALL1, SAMD11, SCG5, SCN3A, SCN9A, SCRG1, SCUBE1, SCUBE3, SECTM1, SEMA3B, SEMA5B, SERPINA12, SERPINA9, SERPINB10, SERPINB2,
SERPINB3, SERPINB4, SERPINB7, SERPIND1, SERTAD4, SESN3, SETBP1, SEZ6L2, SFRP4, SGCA, SHC3, SLAMF7, SLAMF8, SLC12A1, SLC16A6, SLC1A4, SLC1A7, SLC22A4, SLC26A9, SLC28A3, SLC2A12, SLC35F2, SLC38A4, SLC39A8, SLC43A3,
SLC45A3, SLC7A11, SLC7A14, SLC7A2, SLCO4A1, SLIT3, SLITRK1, SMAD6, SNAP25, SNCB, SNED1, SOD2, SOD3, SOX11, SOX17, SOX18, SOX8, SP140, SP140L, SP6, SPRR2A, SPRR2B, SPRR2D, SPRR2E, SPRR2F,
SPRR2G, SPRY1, SPSB4, SSTR1, ST3GAL1, STAC, STC1, STEAP1, STEAP1B, STEAP2, SULF1, SULF2, SUSD2, SUSD4, SVEP1, SYBU, SYNPO2, SYT12, TAGLN3, TBC1D8, TCEA3, TFAP2C, TFPI2, TGFA, THBD,
THBS2, THEMIS, THSD1, TIMP4, TINAGL1, TLCD2, TM4SF20, TMEFF2, TMEM119, TMEM130, TMEM132A, TMEM132B, TMEM156, TMEM158, TMEM233, TMEM51, TNFAIP3, TNFRSF11A, TNFRSF1B, TNFRSF9, TNFSF10, TNIP3, TNXA, TNXB, TOX,
TOX2, TPD52L1, TRABD2B, TRGV1, TRGV2, TRGV3, TRGV4, TRGV5, TRGV8, TRH, TRIM14, TRIM36, TRPA1, TSLP, TSPAN11, TSPAN13, TTC29, TTC9, UCN2, UNC13A, UNC5C, VAV3, VIT, VNN1, VTN,
WNT2, WWC1, ZC3H12A, ZFP36L2, ZNF423, ZNF704, ZNF711, ZNF804A, ZSWIM5

Gene list: Adit primary mscs padj001 lfc3
